Plasma cells, Gut
Homo sapiens, singleCellBase

Papers: Single-Cell Genomic Characterization Reveals the Cellular Reprogramming of the Gastric Tumor Microenvironment
Tissue: Gut

Markers, PMID 32060101 (2):
Immunoglobulin genes, SDC1

Markers, PMID 32060101 (1):
immunoglobulin genes
